Relations of Homo sapiens NCR1 in curated interaction databases, through Pathway Commons

NCR1 interacts with ADAM33 (BioGRID) [PMID 32296183]; ANKRD13A (BioGRID) [PMID 33961781]; APP (BioGRID) [PMID 21244100]; CD247 (BioGRID/HPRD) [PMID 9625766]; CD3E (IntAct) [PMID 9625766]; CD59 (BioGRID/HPRD) [PMID 14635045]; CFP (IntAct) [PMID 28480349]; ENTPD2 (BioGRID) [PMID 33961781]; F3 (BioGRID) [PMID 33961781]; FCER1G (IntAct/BioGRID/HPRD) [PMID 10049942, 32296183]; GLT8D1 (BioGRID) [PMID 33961781]; GSTK1 (BioGRID) [PMID 33961781]; ORC4 (BioGRID) [PMID 33961781]; OSER1 (BioGRID) [PMID 33961781]; PHF1 (BioGRID) [PMID 18385154]; RHOU (BioGRID) [PMID 26598620]; RNF123 (BioGRID) [PMID 29676528]; SEC63 (BioGRID) [PMID 33961781]; SYP (BioGRID) [PMID 33961781]; TMEM229B (IntAct/BioGRID) [PMID 32296183]; TMEM50B (IntAct/BioGRID) [PMID 32296183]; TNFSF9 (BioGRID) [PMID 33961781]; VIM (IntAct) [PMID 17056548].